# pericardium morphogenesis (GO:0003344)

Organism: Mus musculus
Source: miEAA, GO Annotations indirect mature

microRNAs (33):
mmu-miR-1192, mmu-miR-1195, mmu-miR-1199-5p, mmu-miR-139-5p, mmu-miR-146a-3p, mmu-miR-146a-5p, mmu-miR-146b-5p, mmu-miR-15a-5p, mmu-miR-181a-5p, mmu-miR-183-5p, mmu-miR-1927, mmu-miR-19a-3p, mmu-miR-26a-5p, mmu-miR-297a-5p, mmu-miR-298-5p, mmu-miR-3089-5p, mmu-miR-30e-5p, mmu-miR-329-3p, mmu-miR-335-3p, mmu-miR-340-5p, mmu-miR-34a-3p, mmu-miR-34a-5p, mmu-miR-34c-5p, mmu-miR-362-3p, mmu-miR-380-3p,
mmu-miR-425-5p, mmu-miR-466f-3p, mmu-miR-466i-3p, mmu-miR-495-3p, mmu-miR-5135, mmu-miR-709, mmu-miR-758-3p, mmu-miR-9-5p
